Organism: Homo sapiens
Source: Harmonizome dataset GO Biological Process Annotations 2023
Set type: biological process
Association: gene-biological process associations from curated gene annotations
Measurement: association by literature curation

Genes (33):
KCNJ13, PIM1, KCNJ11, KCNJ15, CALHM1, KCNJ5, CTTNBP2NL, KCNJ18, OCLN, KCNJ12, KCNJ1, WWP2, ACE2, CLTRN, SNCA, KCNJ14, KCNJ9, BCL2, NEDD4L, PRKCB, KCNJ6, KCNJ2, FFAR4, TRIB3, SCN10A,
INS, KCNJ16, NEDD4, ACTB, KCNJ4, KCNJ8, KCNJ3, KCNJ10

Gene set: regulation of transmembrane transport
Any process that modulates the frequency, rate or extent of the directed movement of a solute from one side of a membrane to the other. (Gene Ontology, GO_0034762)
Link: http://amigo.geneontology.org/amigo/term/GO_0034762
